Organism: Gallus gallus
Source: Gene Ontology annotations
Aspect: biological process
Evidence codes: IBA biological aspect of ancestor; IEA electronic annotation; ISS sequence or structural similarity

Genes annotated directly (5):
- SEZ6 (seizure related 6 homolog): involved in, IBA
- SYBU (syntabulin): involved in, IBA
- PALM (paralemmin): involved in, IBA; IEA; ISS PMID:9813098
- LNX1 (ligand of numb-protein X 1): involved in, IEA
- SEZ6L (seizure related 6 homolog like): involved in, IBA; IEA

GO term: synapse maturation
The process that organizes a synapse so that it attains its fully functional state. Synaptic maturation plays a critical role in the establishment of effective synaptic connections in early development.
Identifier: GO:0060074
Synonyms: synaptic maturation
Parent terms: is a developmental maturation; is a synapse organization; part of nervous system development
